MYH11 (Homo sapiens): relations recorded in curated interaction databases

MYH11 interacts with ACTA2 (BioGRID) [PMID 22939629]; ACTB (BioGRID) [PMID 22939629]; ACTR3 (IntAct/BioGRID) [PMID 26496610]; AGR2 (BioGRID) [PMID 30575818]; AGRN (BioGRID) [PMID 29872149]; ANLN (BioGRID) [PMID 31586073]; APC (IntAct/BioGRID) [PMID 20936779]; ARPC5 (IntAct/BioGRID) [PMID 26496610]; ARPC5L (IntAct/BioGRID) [PMID 26496610]; ASTE1 (IntAct/BioGRID) [PMID 26496610]; AURKB (BioGRID) [PMID 31586073]; AURKC (IntAct/BioGRID) [PMID 32707033]; BCAR1 (IntAct) [PMID 28007913]; BMPR2 (BioGRID) [PMID 33961781]; C4BPA (IntAct/BioGRID) [PMID 26496610]; CAPZB (IntAct/BioGRID) [PMID 26496610]; CCAT1 (BioGRID) [PMID 34431227]; CFTR (IntAct/BioGRID) [PMID 26618866, 29924966]; CGN (IntAct/BioGRID) [PMID 26496610]; CHMP4B (BioGRID) [PMID 31586073]; CHMP4C (BioGRID) [PMID 31586073]; CHUK (IntAct/BioGRID) [PMID 32707033]; CIAO2A (BioGRID) [PMID 23891004]; CIT (BioGRID) [PMID 31586073]; COQ2 (IntAct/BioGRID) [PMID 29128334].
MYH11 interacts with COX15 (IntAct/BioGRID) [PMID 29128334]; DAXX (IntAct/BioGRID) [PMID 20936779]; DDRGK1 (BioGRID) [PMID 32807901]; DLST (IntAct/BioGRID) [PMID 29128334]; DNM1L (IntAct/BioGRID) [PMID 29128334]; DSTN (BioGRID) [PMID 22939629]; DYRK1A (BioGRID) [PMID 30979931]; ECT2 (BioGRID) [PMID 31586073]; EIF3A (BioGRID) [PMID 22939629]; FBXO25 (BioGRID) [PMID 20473970]; FGD5 (BioGRID) [PMID 33762435]; FLNA (IntAct/BioGRID) [PMID 26496610]; GDF9 (IntAct/BioGRID) [PMID 28514442, 33961781]; GNPDA2 (BioGRID) [PMID 33961781]; GRB2 (IntAct/BioGRID) [PMID 20936779]; GTF2B (IntAct) [PMID 19328794]; HDAC6 (BioGRID) [PMID 35676659]; HNRNPH1 (BioGRID) [PMID 26760575]; INF2 (IntAct/BioGRID) [PMID 26496610]; JUN (IntAct) [PMID 25609649]; KIF14 (BioGRID) [PMID 31586073]; KIF20A (BioGRID) [PMID 31586073]; KIF23 (BioGRID) [PMID 31586073]; LARP7 (BioGRID) [PMID 29845934]; LGR4 (BioGRID) [PMID 24639526].
MYH11 interacts with LMBR1L (BioGRID) [PMID 31073040]; LOXL2 (BioGRID) [PMID 31409639]; LRRC31 (BioGRID) [PMID 33005030]; LRRC59 (IntAct/BioGRID) [PMID 26496610]; MAPKAPK5 (HPRD) [PMID 9628874]; MED4 (IntAct/BioGRID) [PMID 26496610]; MPP1 (IntAct/BioGRID) [PMID 28514442, 33961781]; MYC (BioGRID) [PMID 35013218]; MYL12B (IntAct) [PMID 19328794]; MYL6 (IntAct/BioGRID) [PMID 26496610, 33961781]; MYO1E (BioGRID) [PMID 22939629]; MYO5A (BioGRID) [PMID 26344197]; MYOC (BioGRID) [PMID 16289162]; OVCA2 (IntAct/BioGRID) [PMID 26186194, 28514442, 33961781]; PARK7 (IntAct/BioGRID) [PMID 29128334]; PDHA1 (IntAct/BioGRID) [PMID 29128334]; PEDS1 (BioGRID) [PMID 26496610]; PLBD2 (IntAct/BioGRID) [PMID 26496610]; PLEKHA4 (BioGRID) [PMID 31091453]; POC1A (IntAct/BioGRID) [PMID 26496610]; PRKN (BioGRID) [PMID 35256949]; RAD51 (IntAct/BioGRID) [PMID 26496610]; RAF1 (BioGRID) [PMID 36244648]; RALBP1 (IntAct/BioGRID) [PMID 26496610]; RBM39 (BioGRID) [PMID 28302793].
MYH11 interacts with RBX1 (BioGRID) [PMID 33961781]; RHOV (BioGRID) [PMID 31871319]; RPA1 (BioGRID) [PMID 24332808]; RPA2 (BioGRID) [PMID 24332808]; RPA3 (BioGRID) [PMID 24332808]; RWDD2B (IntAct/BioGRID) [PMID 26186194, 28514442, 33961781]; SFN (BioGRID) [PMID 17361185]; SHC1 (BioGRID) [PMID 19380743]; SIK2 (BioGRID) [PMID 33947818]; SLC9A8 (BioGRID) [PMID 33961781]; SLFN11 (BioGRID) [PMID 33863777]; SLX1A (IntAct/BioGRID) [PMID 19596235]; SLX1B (IntAct/BioGRID) [PMID 19596235]; SLX4 (IntAct) [PMID 19596235]; SMC3 (IntAct/BioGRID) [PMID 30021884]; SOAT1 (IntAct/BioGRID) [PMID 29128334]; SOD1 (IntAct/BioGRID) [PMID 29128334]; SP1 (BioGRID) [PMID 22266860]; SPDL1 (BioGRID) [PMID 30258100]; SVIL (IntAct/BioGRID) [PMID 26496610]; TBC1D31 (IntAct/BioGRID) [PMID 26496610]; TFCP2 (BioGRID) [PMID 31501420]; TNFAIP3 (IntAct/BioGRID) [PMID 30561431]; TNIP1 (IntAct/BioGRID) [PMID 30561431]; TRAF2 (IntAct/BioGRID) [PMID 30561431].
MYH11 interacts with UBE2V1 (IntAct) [PMID 26496610]; UBXN2A (IntAct/BioGRID) [PMID 26496610]; UCHL1 (BioGRID) [PMID 32120844]; UGT2B7 (IntAct) [PMID 24366439]; VDAC1 (IntAct/BioGRID) [PMID 29128334]; WRAP73 (IntAct) [PMID 17353931]; YAP1 (BioGRID) [PMID 31501420]; YWHAE (IntAct/BioGRID) [PMID 26496610]; YWHAH (BioGRID) [PMID 35271311]; YWHAQ (BioGRID) [PMID 20618440]; YWHAZ (IntAct) [PMID 20618440]; ZFAND5 (BioGRID) [PMID 33961781]; ZNF746 (BioGRID) [PMID 25315684].